Organism: Homo sapiens
Source: Harmonizome dataset GO Biological Process Annotations 2023
Set type: biological process
Association: gene-biological process associations from curated gene annotations
Measurement: association by literature curation

Genes (15):
- EAPP (E2F associated phosphoprotein)
- HEXIM1 (HEXIM P-TEFb complex subunit 1)
- HNRNPU (heterogeneous nuclear ribonucleoprotein U)
- LARP7 (La ribonucleoprotein 7, transcriptional regulator)
- NELFA (negative elongation factor complex member A)
- NELFB (negative elongation factor complex member B)
- NELFCD (negative elongation factor complex member C/D)
- NELFE (negative elongation factor complex member E)
- PARP1 (poly(ADP-ribose) polymerase 1)
- RECQL5 (RecQ like helicase 5)
- RNF168 (ring finger protein 168)
- RNF8 (ring finger protein 8)
- SIRT6 (sirtuin 6)
- TCERG1 (transcription elongation regulator 1)
- VHL (von Hippel-Lindau tumor suppressor)

Gene list: negative regulation of transcription elongation by RNA polymerase II
Any process that stops, prevents, or reduces the frequency, rate or extent of transcription elongation, the extension of an RNA molecule after transcription initiation and promoter clearance by the addition of ribonucleotides, catalyzed by RNA polymerase II. (Gene Ontology, GO_0034244)
Link: http://amigo.geneontology.org/amigo/term/GO_0034244
